Organism: Mus musculus
Source: miEAA, GO Annotations indirect mature

microRNAs (20):
mmu-miR-875-5p, mmu-miR-488-3p, mmu-miR-9-5p, mmu-miR-340-5p, mmu-miR-5113, mmu-miR-122-5p, mmu-miR-339-5p, mmu-miR-466i-3p, mmu-let-7b-5p, mmu-miR-1955-5p, mmu-miR-10a-5p, mmu-miR-471-3p, mmu-miR-665-3p, mmu-miR-223-3p, mmu-miR-3082-5p, mmu-miR-10b-5p, mmu-miR-3090-3p, mmu-miR-706, mmu-miR-3102-3p, mmu-miR-139-5p

microRNA set: hydrogen peroxide catabolic process (GO:0042744)
